# Noonan syndrome-like disorder with loose anagen hair 2

Organism: Homo sapiens
Source: GenCC gene-disease validity submissions

Genes (1):
- PPP1CB (protein phosphatase 1 catalytic subunit beta): strong (autosomal dominant, Genomics England PanelApp) PMID:27264673 PMID:27681385; strong (autosomal dominant, Labcorp Genetics (formerly Invitae)) PMID:25356899 PMID:27264673; definitive (autosomal dominant, G2P) PMID:27264673; strong (autosomal dominant, PanelApp Australia) PMID:27264673 PMID:27681385

Identifier: MONDO:0054588
